Relations of Homo sapiens UCMA in curated interaction databases, through Pathway Commons

UCMA interacts with KRT40 (BioGRID) [PMID 25416956].